Organism: Arabidopsis thaliana
Source: Gene Ontology annotations
Aspect: biological process
Evidence codes: IEA electronic annotation; IGI genetic interaction; IMP mutant phenotype; ISS sequence or structural similarity; TAS traceable author statement

Genes annotated directly (7):
- AT2G01480 (O-fucosyltransferase family protein): acts upstream of or within, IGI with TSD2 PMID:27317803 | involved in, IMP PMID:27317803
- AT2G32580 (transmembrane protein, putative (DUF1068)): acts upstream of or within, IMP PMID:34015094
- AT5G42620 (metalloendopeptidase / zinc ion binding protein): involved in, IEA
- FRB1 (O-fucosyltransferase family protein): involved in, IMP PMID:22916179
- GN (sec7 domain-containing protein): acts upstream of or within, IMP PMID:11090208
- MBP2 (myrosinase-binding protein 2): acts upstream of or within, TAS PMID:11678272
- SOS5 (Fasciclin-like arabinogalactan family protein): acts upstream of or within, ISS PMID:12509519

Further genes annotated to more specific terms (7):
AT14A, AT1G19900, EPC1, LecRK-I.9, POP2, REN1, SCAR2

GO term: cell adhesion
The attachment of a cell, either to another cell or to an underlying substrate such as the extracellular matrix, via cell adhesion molecules.
Identifier: GO:0007155
Parent terms: is a cellular process
Child terms with annotated genes: cell-substrate adhesion (1); cell-cell adhesion (6)
